# bone development disease

Organism: Homo sapiens
Source: DISEASES (Jensen lab), experiments channel; confidence from 1 to 5

A bone disease that results in abnormal growth and development located in bone or located in cartilage.

Genes annotated directly: confidence 2, TIGA (4):
UQCC1, CEP250, GDF5, C20orf173

Identifier: DOID:0080006
Synonyms: bone dysplasia; bone dysplasias; developmental bone disease; developmental bone diseases
Parent terms: is a bone disease; is a Developmental Disease
